Organism: Homo sapiens
Source: Probes & Drugs

Targets (12):
- MEX-5: biochemical pActivity 5.27
- KMT2A (lysine methyltransferase 2A): biochemical pActivity 5.35
- APAF1 (apoptotic peptidase activating factor 1): biochemical pActivity 4.61
- AMPC: biochemical pActivity 5.05
- FTL (ferritin light chain): biochemical pActivity 4.7
- POS-1: biochemical pActivity 4.87
- FBXO3 (F-box protein 3): biochemical pActivity 5.8
- BLM (BLM RecQ like helicase): biochemical pActivity 4.5
- MEN1 (menin 1): biochemical pActivity 4.68
- SKA: biochemical pActivity 5.81
- POLB (DNA polymerase beta): biochemical pActivity 4.6
- RORC (RAR related orphan receptor C): biochemical pActivity 4.78

Compound: Dimidium (bromide)
